16341039-TableS1
Homo sapiens, Harmonizome dataset GeneSigDB Published Gene Signatures

Study: PMID:16341039
Link: http://genesigdb.org/genesigdb/signaturedetail.jsp?signatureId=16341039-TableS1
Set type: PubMedID
Association: gene-PubMedID associations by PubMedID of publication reporting gene signature
Measurement: association by data aggregation

Genes (236):
ZNF391, SNORD58A, SCN8A, DCTN2, SDK1, DNAJA2, SSBP1, TRIP12, MAP2K5, BAK1, MALL, COX8A, PAX5, SACS, AKAP17A, CDK8, PPP1R16B, GAS2, FBXO21, DHRS2, ANXA1, PPP1R26, SEC24A, BTF3P12, ETV6,
TNF, PSTPIP1, HP, TULP3, KRT16, MPST, RPS21, PPT2, GNL1, TRAF3IP3, AHNAK2, SPHAR, BEAN1, NLGN1, PCBP2, SRP54, PFKFB2, R3HDM2, FMNL1, LSM12, SRSF8, FLNA, VENTXP7, AGPS, FRMPD4,
SEMA6C, IZUMO4, GNAT1, ENTPD4, TBC1D5, MPPE1, EHBP1, CHPF, CD69, BTN3A3, OPCML, KDELR3, HNRNPDL, PREP, AIM2, EIF3I, ATP5F1D, BST2, RPL11, RPS27A, CDH2, IGLL5, WAPL, PPP2R2A, KLRC1,
ZNF7, PTGER4, HNF1B, ADGRL2, H4C3, KNTC1, RETSAT, S100A5, HLA-DQB1, SLC25A6, NR2C1, CDH16, FGB, RERE, VPS52, DUSP1, CSF3R, COX7A1, DOCK3, ANXA4, CD55, FZR1, ZFYVE26, USH2A, TNFRSF10B,
EIF3M, CFLAR, HNMT, ATF6B, ATP1B2, TOMM34, DEFA3, CLTB, CCNG2, SLC25A11, EFNA2, RALA, EFEMP1, ELF2, FSCN2, TOR1A, PADI2, DDX17, TMEM187, FMO6P, LPCAT1, SGPL1, PRIM2, LEFTY2, PTPN21,
MYB, HNRNPH2, CNTF, CFI, ARID3A, CD44, PGK1, RHOG, ALDH3A2, HPX, HSD11B2, EPHA1, PKD2, MELTF, PAN2, CXCR1, DAO, VAT1, CCDC6, MARF1, NR2F1, SRSF6, NKX2-5, PSMB5, ITGA7,
HTR2C, AGPAT2, S100A2, ZKSCAN5, ATP6AP2, RFC1, ACOX1, CLDN18, PSMA6, PAWR, RAD54L, RGL2, RPL4, WFS1, NKTR, GABRB1, METAP1, CREB1, SEC22B, CCL5, MAP2K1, RFNG, DDX51, PCBP1, EIF3J,
TRIO, VWF, EPB41, S100A13, CRHR1, UGP2, CD2AP, RXRB, CCND1, CFP, FETUB, PIM2, CTDNEP1, SLC10A1, SEC11A, VDR, H4C15, UGT2B15, HSPA5, CCNG1, SEC23IP, GPC4, BARD1, SLC35G6, NPR2,
MRPL28, NIPBL, FKBP2, TREX1, PLIN2, CLPP, NSA2, RGS16, CYB5A, COA1, NR4A3, HNRNPAB, DEGS1, ARK2N, NPAS3, DDR1, CKAP5, TNPO3, SEC62, HNF4A, CEBPZ, CD63, PCDH9, F5, MCC,
ZFP36L2, NPTX2, SS18L1, MEIS2, IGFBP2, EEF1E1, ADRA1A, MYL1, RGS3, UBE2D1, SNORD54
